# postsynaptic Golgi apparatus

Organism: Macaca mulatta
Source: Gene Ontology annotations
Aspect: cellular component
Evidence codes: IEA electronic annotation

The network of the Golgi apparatus structures located within the postsynapse.

Genes annotated directly (4):
- ZDHHC17 (zinc finger DHHC-type palmitoyltransferase 17): is active in, IEA
- LRP1 (LDL receptor related protein 1): located in, IEA
- MYO18A (myosin XVIIIA): located in, IEA
- GLG1 (golgi glycoprotein 1): located in, IEA

Identifier: GO:0150051
Parent terms: is a Golgi apparatus; part of postsynapse
